GOMF_WD40_REPEAT_DOMAIN_BINDING
Mus musculus, MSigDB 2026.2.Mm, GO molecular function

WD40-repeat domain binding

Exact source: GO:0071987

Members (8):
- Myb (Myb proto-oncogene, transcription factor)
- Ddb1 (damage specific DNA binding protein 1)
- Cdc5l (cell division cycle 5-like)
- Map1s (microtubule-associated protein 1S)
- Usp47 (ubiquitin specific peptidase 47)
- Cct6a (chaperonin containing TCP1 subunit 6A)
- Cdc5lrt9 (cell division cycle 5 like, retrotransposed 9)
- Cdc5lrt8 (cell division cycle 5 like, retrotransposed 8)
